Term: myometrium
Species: Rattus norvegicus
Database: TISSUES (Jensen lab), knowledge channel; confidence from 1 to 5
Description: The smooth muscle coat of the uterus, which forms the main mass of the organ.
Identifier: BTO:0000907
Parent terms: is a smooth muscle; part of uterus
Aspect: BrendaTissueOBO

Genes annotated directly (1):
- Cacna1c (calcium voltage-gated channel subunit alpha1 C): confidence 4, UniProtKB-RC
